# negative regulation of protein catabolic process

Organism: Homo sapiens
Source: Harmonizome dataset GO Biological Process Annotations 2025
Set type: biological process
Association: gene-biological process associations from curated gene annotations
Measurement: association by literature curation

Any process that stops, prevents, or reduces the frequency, rate or extent of the chemical reactions and pathways resulting in the breakdown of a protein by the destruction of the native, active configuration, with or without the hydrolysis of peptide bonds. (Gene Ontology, GO_0042177)

Genes (54):
TIMP2, PSMF1, ROCK1, RIC1, MAD2L1, ATRAID, MARCHF7, PTPN3, CST3, NQO1, NELL1, INS, SNX12, TIMP4, FURIN, AZIN1, TRIM40, LAMP3, GABARAPL2, CDK5RAP3, EGFR, SNX3, SERPINB12, MAD2L2, IRAK3,
OPHN1, TIMP3, PHB1, SNRNP70, SIRT2, HMGCR, PSME3IP1, ANXA2, MDM4, F8A1, SF3B3, DAB2IP, HSP90AB1, TIMP1, RGPD1, PRICKLE1, IL10, PHF20L1, ADGRB1, FLNA, PDZD2, AGAP2, SNCA, AZIN2, PRKCG,
ALAD, CTSA, FMN2, CYP51A1

Link: http://amigo.geneontology.org/amigo/term/GO:0042177
